abnormality of the forearm
Homo sapiens, Harmonizome dataset GWASdb SNP-Phenotype Associations

An abnormality of the lower arm. (Human Phenotype Ontology, HP_0002973)

Link: http://jjwanglab.org/gwasdb/gwasdb2/gwasdb2/go_trait/HP:0002973
Set type: phenotype
Association: gene-phenotype associations by manual GWAS curation
Measurement: genetic association by data aggregation from genome-wide association and other genetic association studies

Genes (365):
HLA-DRA, IL23R, STAT4, TSBP1, LPP, ATG16L1, NOTCH4, TNXB, BLTP1, OTUD3, ATXN2, ITGAM, HLA-DPA1, ERBB3, BAG6, TAP2, MCCD1, CARINH, HLA-F-AS1, EHMT2, CLEC16A, HLA-DMB, C2, NAA25, CD58,
NKX2-3, ETS1, CTSH, HLA-DQA2, HLA-DQB2, HLA-DRB4, IL13, EVI5, TAGAP, ZGPAT, CFB, TRAF1, TNFRSF1A, TNFSF14, AHI1, TNPO3, LACC1, BTNL2, PUS10, TNIP1, HLA-DQA1, TNFAIP3, GSDMB, CEP43, MST1,
MMEL1, BACH2, GLIS3, ANKRD55, CD86, SIRPG, IL2RA, HLA-DMA, CCR6, CD69, IFIH1, PRKD2, CYP24A1, METTL1, CDSN, PSORS1C1, POU5F1, CTLA4, CBLB, STAT3, SP140, PTPN2, TNFSF15, TCF19, SLC30A7,
KIF1B, BANK1, RNF5, BRD2, NCOA5, SPRED2, PPT2, CDKAL1, ZMIZ1, STAT2, LOC100506459, ITLN1, JAZF1, INAVA, ATXN2L, AGAP2, HORMAD2, SBNO2, DHX16, ICOSLG, AGER, TIMMDC1, MALT1, CD247, CD6,
IGF2, PHRF1, DKKL1, MAPK1, ZNF767P, SKAP2, ICOS, RNASEL, HLA-DPB1, PXK, PLEK, PVT1, ARHGAP31, CD40, CLECL1, CD226, SPATA2, MPV17L2, MERTK, C6orf15, ADAD1, SLC15A2, UBASH3A, BATF, CIMAP1B,
IL7R, CTNNA3, MLANA, ZFP90, LOC100506047, SLC44A4, IL17REL, MACIR, FAM107A, HLA-F, RPS6KB1, KCNMA1, ZBTB46, MANBA, SOX5, PRRC2A, HSPA1L, WHR1, MGAT5, EPS15L1, SKIC2, HCG22, HACE1, PRKRA, SPEF2,
LOC100294145, NELFE, SAE1, AK5, SUMF1, MSH5, MPHOSPH9, MYNN, SNHG28, TMEM39A, CLSTN2, SYK, GRB10, ARHGEF10, GPC5, PVR, ZNF433, KIF21B, VAV2, TRIM31, KANK1, MUCL3, LINC01551, ASAP1, PDZRN4,
CSMD1, LEKR1, NDFIP1, DNAJB11, RAPGEF5, RPL5, RREB1, RELN, FCRL3, NRXN1, MOG, C1GALT1, ALPK2, TRIM2, EGFL6, CHST12, PLCL2, NLRP11, CARMIL1, SLC24A3, TIAM1, TOGARAM2, TLL1, PCSK5, YWHAG,
MET, AXDND1, OPCML, TG, KPNB1, IL12A, LOC100506023, NCKAP5, GPR75-ASB3, SAMD12, VTI1A, POPDC3, POU2F3, FHIT, DDX39B, IMMP2L, HSDL1, ETV6, CDH18, PCDH7, DYSF, DIPK1A, ELMO1, ERBB4, PHACTR2,
HS6ST3, TRIM10, HDAC9, SDCBP2, NXN, TBC1D4, CLDN14, RNF213, PARD3B, TNKS, SMAD3, EFNA5, APBB1IP, MCTP2, CNDP2, GRM7, DGKQ, DPPA2, PKIA, HEMK1, RBMS3, CCHCR1, MAML3, GATC, CYFIP1,
NKAIN2, ALDH1A2, EVA1A, HSD17B2, CD300A, ZNF423, NSD1, CASK, COL27A1, SLIT3, NPHS2, DENND1A, ERG, TGFBR3, LRRC4C, PSORS1C2, ANKRD26P3, GRIK1, NRG1, GALNT17, CTNND2, STX8, E2F5, MAGEB10, TNP2,
RBFOX1, TRAPPC9, ST6GALNAC3, LOC388210, CACNA2D1, CPVL, MUC22, PTCHD1-AS, CPE, KSR2, ARHGEF12, CADM2, MUC21, SYN3, ZBTB20, CRACD, CPNE4, AACS, RIN2, BABAM2, ARHGEF3, TRIM26, ASB3, APOM, DNAAF4,
A2ML1, PLXNA2, CNTN6, ROBO2, OSBP2, NCF4, IL6, EPHA6, SFSWAP, LOC158435, RPS6KA1, ARHGAP17, PPP3CA, ZFP69, IL7, RAB3B, HNRNPLL, RRP1B, ALK, ARMC9, GFI1, AGBL1, KDM4C, TSPAN16, IRAK2,
GRIK4, GIMAP1-GIMAP5, DSCAML1, NOL10, TENM4, CENPM, AGPAT1, CHODL, RSPO2, NPAS3, C1QB, SUSD3, DOCK2, SORBS2, CADPS2, FBXO32, USP8, HPGDS, DNM3, LRRK1, UNC5B, PTGER3, CTNNA2, ICAM3, PDZD2,
CDH11, TTYH2, IL12RB2, HAPLN1, COL25A1, PAK5, TAFA1, MXD1, HDGFL3, DIAPH1, CYB5B, LOC440600, KLRB1, DSCAM, STK39
